Organism: Candida parapsilosis CDC317
Source: Gene Ontology annotations
Aspect: biological process
Evidence codes: IEA electronic annotation

Genes annotated directly (3):
- CPAR2_807710 (uncharacterized protein): acts upstream of or within, IEA
- CPAR2_807720 (uncharacterized protein): acts upstream of or within, IEA
- PXP2 (Pxp2p): acts upstream of or within, IEA

GO term: fatty acid beta-oxidation
A fatty acid oxidation process that results in the complete oxidation of a long-chain fatty acid. Fatty acid beta-oxidation begins with the addition of coenzyme A to a fatty acid, and occurs by successive cycles of reactions during each of which the fatty acid is shortened by a two-carbon fragment removed as acetyl coenzyme A; the cycle continues until only two or three carbons remain (as acetyl-CoA or propionyl-CoA respectively).
Identifier: GO:0006635
Parent terms: is a fatty acid catabolic process; is a fatty acid oxidation
